proton-transporting two-sector ATPase complex, catalytic domain
Drosophila melanogaster, Gene Ontology annotations

A protein complex that forms part of a proton-transporting two-sector ATPase complex and catalyzes ATP hydrolysis or synthesis. The catalytic domain (F1, V1, or A1) comprises a hexameric catalytic core and a central stalk, and is peripherally associated with the membrane when the two-sector ATPase is assembled.

Identifier: GO:0033178
Parent terms: is a membrane protein complex; part of proton-transporting two-sector ATPase complex
Child terms with annotated genes: proton-transporting V-type ATPase, V1 domain (11)
Aspect: cellular component
Evidence codes: IEA electronic annotation

Genes annotated directly (1):
- Vha26 (Vacuolar H[+]-ATPase 26kD subunit): part of, IEA

Further genes annotated to more specific terms (10):
- Vha13 (Vacuolar H[+] ATPase 13kD subunit)
- Vha68-1 (Vacuolar H[+] ATPase 68kD subunit 1)
- Vha55 (Vacuolar H[+]-ATPase 55kD subunit)
- Vha44 (Vacuolar H[+] ATPase 44kD subunit)
- Vha36-1 (Vacuolar H[+] ATPase 36kD subunit 1)
- VhaSFD (Vacuolar H[+]-ATPase SFD subunit)
- Vha14-1 (Vacuolar H[+] ATPase 14kD subunit 1)
- Vha14-2 (Vacuolar H[+] ATPase 14kD subunit 2)
- Vha68-2 (Vacuolar H[+] ATPase 68 kDa subunit 2)
- Vha68-3 (Vacuolar H[+] ATPase 68kD subunit 3)
